Organism: Homo sapiens
Source: ChEA3 tissue library, osteoblast
Content: genes co-expressed with the factor in samples of this tissue

Co-expressed genes (300):
TMEM33, LRRC58, RICTOR, HAPSTR1, ZNF407, RO60, ZBTB41, ZNF644, ZNF845, CEP350, RLIM, GPATCH2, SBNO1, MGA, DMXL2, GAN, DSEL, STXBP5, ALMS1, RAP2A, VCPIP1, MIB1, ZZZ3, BIRC6, ATL3,
RIMBP3, GDAP2, TRAF3IP3, PIAS2, RNF169, KDM5A, KLHL8, INSIG1, TMX2P1, VNN3P, ZNF652, TENT2, BRWD1, FOXN2, NBAS, FOXP1, RP11-484L7.2, SENP5, KIAA0825, FNIP1, DENND4C, TULP4, SLC30A7, SLC39A9, PAFAH1B2,
BLID, MED13, ERCC6L2, PYGO1, ATG2B, VPS13C, CCDC171, ZBED6, TMTC3, MYO9A, COP1, PDSS1P1, TDRD3, SMG1P4, SKIC3, CSNK1A1, PHF3, REST, PELI2, ZFP30, TPRXL, AC000367.1, CADPS2, KLF12, THAP12P7,
SLC16A7, CSNK1G2P1, ASAH2B, ATMIN, AVL9, ZNF782, TRAPPC8, INO80D, TOGARAM1, TAS2R30, BROX, RP11-768G7.1, LINS1, ZNF148, MAPK9, BLTP3B, KANSL1L, TMED8, FBXL4, ZYG11B, GGNBP1, LRRC37A15P, PSMD10P1, SHOC1, PCDHGB9P,
RIF1, SATB2, CCDC7, ANKRD36C, GCSAML, AC069063.2, SMG1P3, ZNF780A, RSU1P3, RALGAPA1P1, HERC1, TET2, WASHC4, NOTCH2NLA, B3GALNT1P1, ZNF141, WDR7, DUTP7, ZNF490, ZNF121, USP34, ZSCAN20, TAS2R64P, CTB-20D2.1, RPL18P10,
BTBD18, DYNC2H1, RP11-124L9.1, CCDC150P1, RP11-81B10.2, RP11-144O23.22, SLFN5, RP11-10L12.2, ARFGEF1, RP11-613M10.8, ZNF426, FAM151B, BNIP2, MTRNR2L12, RP11-453N18.1, ZBTB20, UBR5, MARK2P8, USP9X, FAM76A, ANKRD44, APLF, PIK3C2A, TRPS1, POU5F2,
AC016549.1, ACAP2, RLF, OSBPL8, INSYN2A, STXBP4, HLA-DPB2, TAS2R13, PTPN14, AP004290.1, CHCHD4P5, GNA13, DDHD1, TMEM14EP, ZNF75BP, SLC4A7, SHPRH, ANGEL2, ZCCHC7, RP11-113D6.10, ARHGAP12, RASAL2, AC002429.5, CAMK2D, RP11-21M7.2,
AC083875.2, RPS26P5, OR3D1P, AP000857.2, RPS3AP42, AL358113.1, AC093084.1, TRPM7, RP11-170N16.2, RP11-673D15.7, H2AC4, ZNF264, RP11-5N19.3, RP11-767L7.2, TRAPPC2P2, ARFGEF2, HECTD1, OR7E2P, NFU1P2, EIF4E2P1, RPL21P23, ZNF480, CTC-527H23.1, ZMYM4, TLK2,
ZNF442, ANGPTL3, AC004945.1, RP11-15E18.5, RP11-454F8.2, THUMPD1, CLDN20, DSE, AC159540.14, IL7, RP11-277I20.2, CYP51A1, RP11-393I2.2, KCND2, FRS2, NUFIP2, SLC25A47P1, ATAD2B, RP5-916O11.3, OPA1, ZNF252P, CHD9, ZNF221, ZNF587B, CTD-2008O4.1,
CSNK1G3, SLCO4C1, ABCC4, KCNJ13, COX6CP14, ZNF805, ZNF557, RP11-430H12.2, DMXL1, H2AC21, RP11-795J1.2, HSBP1P1, OR7E13P, HIPK3, RPS14P4, USF3, ZNF484, H4C4, ANAPC10P1, RP1-27C22.1, FAM133CP, TOPORS, MTRNR2L10, RP11-176H8.1, OMG,
SNRPGP18, PRDM5, APOBEC4, TECRL, RP11-475D10.5, ADGB, OR12D3, TNRC6B, ATP8A2P2, ERBIN, H1-5, FRRS1, H2BC13, N4BP2, RP11-180I4.1, AC004076.7, KRT18P12, RIMBP3C, AC003989.3, ZNF286A, RP11-646I6.3, CLTC, RP4-777G9.1, LRIG2, ADAM20,
GNG10P1, USP15, CACUL1, SLC25A51, ELOBP4, LIFR, RP11-157K17.5, H2BC10, MTND4P32, ASCC3, GPR22, PHB1P2, TENM4, DELEC1, SP3, RAB37, ANKRD20A19P, LYST, ZBTB24, TAS2R31, HLA-Z, AC005086.3, B3GAT1, GPR137C, DNAJC13

Transcription factor: ZNF813 (zinc finger protein 813)
